# DTC

Organism: Caenorhabditis elegans
Source: WormBase anatomy annotations
Further genes annotated only to more specific terms: 1072

somatic cell that situates at the tip of a gonad arm.

Genes expressed here (100):
- exc-9 (Cysteine-rich protein 1): WBPaper00060140
- hlh-12 (Helix-loop-helix protein hlh-12): WBPaper00051357
- vps-52 (Vacuolar protein sorting-associated protein 52 homolog): WBPaper00038455
- inx-8 (Innexin-8): WBPaper00045691
- lin-29 (C2H2-type domain-containing protein;Zinc finger transcription factor lin-29): WBPaper00002521; WBPaper00045431
- gly-18 (GLYcosylation related): WBPaper00048465
- top-1 (DNA topoisomerase 1): WBPaper00040927
- ina-1 (Integrin alpha ina-1): WBPaper00030828; WBPaper00046828
- gon-1 (A disintegrin and metalloproteinase with thrombospondin motifs gon-1;Peptidase M12B domain-containing protein): WBPaper00048391
- dre-1 (F-box domain-containing protein;F-box protein dre-1): WBPaper00045017
- htz-1 (Histone H2A.V): WBPaper00044623
- catp-7 (Cation-transporting ATPase): WBPaper00053837
- adh-1 (Alcohol dehydrogenase 1): WBPaper00065237
- fln-2 (Calponin-homology (CH) domain-containing protein;Filamin-A;ZM domain-containing protein): WBPaper00039984
- raga-1 (GTP-binding protein): WBPaper00036348
- unc-5 (Netrin receptor unc-5): WBPaper00045431
- xbx-5 (X-BoX promoter element regulated): WBPaper00025051
- rin-1 (Protein kinase domain-containing protein;Protein sprint;Rab-GAP TBC domain-containing protein;SH2 domain-containing protein;TLDc domain-containing protein;VPS9 domain-containing protein): WBPaper00043985
- pnc-1 (nicotinamidase): WBPaper00035288
- clk-2 (Telomere length regulation protein clk-2): WBPaper00004941
- somi-1 (Zinc finger protein somi-1): WBPaper00040280
- daf-1 (Cell surface receptor daf-1): WBPaper00055330
- mig-2 (Ras-related C3 botulinum toxin substrate 1;Signal recognition particle protein): WBPaper00048465
- phaf-1 (PHAF1 protein T01G9.2): WBPaper00066888
- hpk-1 (Homeodomain-interacting protein kinase 1): WBPaper00043999
- nck-1 (NCK (Non-Catalytic region of tyrosine Kinase) adaptor protein family): WBPaper00038275
- ZC506.1 (alpha-1,2-Mannosidase): WBPaper00062528
- dlc-3 (Dynein light chain): WBPaper00039784
- alg-1 (Protein argonaute-1): WBPaper00040823; WBPaper00040911; WBPaper00065028
- cdc-48.1 (Transitional endoplasmic reticulum ATPase homolog 1): WBPaper00035234
- inx-9 (Innexin): WBPaper00045691
- C33A11.2 (Aa_trans domain-containing protein): WBPaper00044287
- svh-2 (Tyrosine-protein kinase receptor svh-2): WBPaper00040839
- unc-59 (Septin): WBPaper00058988
- vab-3 (Paired box protein 6 homolog): WBPaper00042262 | uncertain, WBPaper00042262
- emb-9 (Collagen alpha-1(IV) chain): WBPaper00049314
- lin-26 (Transcription factor lin-26): WBPaper00003169
- mir-53 (ncRNA): WBPaper00036127
- mab-10 (NAB transcription cofactor mab-10): WBPaper00040121
- sup-26 (RRM domain-containing protein): WBPaper00050903
- uev-1 (Ubiquitin-conjugating enzyme E2 ): WBPaper00037956
- rabx-5 (Rab5 GDP/GTP exchange factor): WBPaper00060348
- mig-38 (Abnormal cell migration protein 38): WBPaper00041230
- rab-6.1 (Ras-related protein rab-6.1): WBPaper00049258
- lin-32 (Protein lin-32): WBPaper00051357
- pat-6 (Paralyzed arrest at two-fold protein 6): WBPaper00005915
- rsu-1 (Ras suppressor protein 1): WBPaper00049718
- catp-6 (Cation-transporting ATPase 13A3;Cation-transporting P-type ATPase N-terminal domain-containing protein;putative cation-transporting ATPase catp-6): WBPaper00053837
- sago-1 (Piwi-like protein): WBPaper00065028
- daf-18 (Phosphatidylinositol 3,4,5-trisphosphate 3-phosphatase and dual-specificity protein phosphatase daf-18): WBPaper00041458
- mig-39 (HAT C-terminal dimerization domain-containing protein;Zinc finger BED domain-containing protein 39): WBPaper00046150
- cca-1 (Voltage-dependent T-type calcium channel subunit alpha): WBPaper00050728
- myrf-1 (Myelin regulatory factor homolog 1, N-terminal): WBPaper00040293
- dgn-1 (Dystroglycan 1): WBPaper00027321
- bcl-7 (BCL7-like protein): WBPaper00046304
- hlh-25 (Helix-loop-helix protein 25): uncertain, WBPaper00048624
- chd-3 (Chromodomain-helicase-DNA-binding protein 3 homolog): WBPaper00037765
- memo-1 (Protein MEMO1;Protein memo-1 homolog): WBPaper00050656
- utx-1 (JmjC domain-containing protein): WBPaper00041072
- kin-10 (Casein kinase II subunit beta): WBPaper00045273
- lin-17 (Frizzled-4): WBPaper00045341
- twk-1 (Potassium channel domain-containing protein): WBPaper00041364
- ddx-23 (putative ATP-dependent RNA helicase DDX23): WBPaper00048898
- puf-9 (PUM-HD domain-containing protein): WBPaper00029255
- mex-3 (Growth-regulating factor;K Homology domain-containing protein): WBPaper00055878
- ccdc-55 (Nuclear speckle splicing regulatory protein 1 homolog): WBPaper00040713
- mom-5 (Protein mom-5): WBPaper00048465
- catp-5 (Cation-transporting ATPase;Cation-transporting ATPase catp-5): WBPaper00053837
- tyra-3 (G-protein coupled receptors family 1 profile domain-containing protein): WBPaper00038234
- rab-6.2 (Ras-related protein rab-6.2): WBPaper00040563
- gbas-1 (G-protein alpha subunit activating protein gbas-1): WBPaper00048975
- pmk-2 (Mitogen-activated protein kinase pmk-2;mitogen-activated protein kinase): WBPaper00046439
- rap-1 (Ras-related protein Rap-1): WBPaper00055340
- tra-1 (Sex-determining transformer protein 1): WBPaper00055981
- mir-52 (ncRNA): WBPaper00036127
- ppm-1.D (PPM-type phosphatase domain-containing protein): WBPaper00062498
- prkl-1 (LIM zinc-binding domain-containing protein): WBPaper00040178
- nrde-3 (Nuclear RNAi defective-3 protein): WBPaper00065028
- tth-1 (Thymosin beta): WBPaper00023907
- pas-5 (Proteasome subunit alpha type-5): WBPaper00040206
- ergo-1 (Piwi domain-containing protein;Piwi-like protein ergo-1): WBPaper00065028
- alg-2 (Protein argonaute-1): WBPaper00040823; WBPaper00040911; WBPaper00065028
- hda-2 (Putative histone deacetylase 2): WBPaper00062159
- trd-1 (Tetratricopeptide repeat-containing protein trd-1): WBPaper00046112
- div-1 (DNA polymerase alpha subunit B): WBPaper00054520
- ced-10 (Ras-related protein ced-10): WBPaper00005004
- lnkn-1 (Protein linkin): WBPaper00038444; WBPaper00046064
- srd-32 (Serpentine receptor class delta-32): WBPaper00053510
- ceh-22 (Homeobox domain-containing protein;Homeobox protein ceh-22): WBPaper00044623
- lag-2 (Protein lag-2): WBPaper00027027; WBPaper00051420; WBPaper00052910; 1 more
- let-418 (Protein let-418): WBPaper00037765
- hst-3.1 (Sulfotransferase domain-containing protein): WBPaper00041895
- pat-3 (Integrin beta pat-3): WBPaper00040598; WBPaper00045253
- vab-10 (Calponin-homology (CH) domain-containing protein;GAR domain-containing protein;Microtubule-actin cross-linking factor 1;Nesprin-1;Spectrin beta chain): WBPaper00040080
- let-607 (CREB-H transcription factor homolog let-607): WBPaper00042253
- tat-3 (Phospholipid-transporting ATPase): WBPaper00032240
- plr-1 (putative E3 ubiquitin-protein ligase plr-1): partial, WBPaper00046126
- sli-1 (E3 ubiquitin-protein ligase CBL): WBPaper00041856
- gvd-1 (Mediator of RNA polymerase II transcription subunit 21): WBPaper00066528
- blmp-1 (B lymphocyte-induced maturation protein 1 homolog): WBPaper00045017; WBPaper00045431

Genes expressed here: WBPaper00026854 (4):
let-7 lin-4 mir-237 mir-84

Genes expressed here: WBPaper00038444 (4):
- crml-1 (CARMIL pleckstrin homology domain-containing protein)
- glb-10 (Globin domain-containing protein)
- otub-1 (Ubiquitin thioesterase otubain-like)
- T10B11.6 (Transmembrane protein 53)

Genes expressed here: WBPaper00042184 (13):
daf-28, ins-1, ins-11, ins-15, ins-16, ins-17, ins-18, ins-27, ins-3, ins-39, ins-4, ins-7, ins-8

Genes expressed here: WBPaper00045253 (5):
- cbp-1 (Protein cbp-1)
- nmy-2 (Myosin-11)
- pat-2 (Integrin alpha pat-2)
- src-1 (Tyrosine protein-kinase src-1)
- tln-1 (FERM domain-containing protein;I/LWEQ domain-containing protein;Talin central domain-containing protein)

Genes expressed here: WBPaper00051420 (4):
- lin-40 (DIOX_N domain-containing protein;ELM2 domain-containing protein)
- ftt-2 (14-3-3 domain-containing protein;14-3-3-like protein 2)
- sec-10 (Exocyst complex component 5)
- copa-1 (Coatomer subunit alpha)

Genes expressed here: WBPaper00053617 (8):
mig-5 dsh-1 gsk-3 apr-1 klp-7 dsh-2 klp-4 klp-20

Genes expressed here: WBPaper00056291 (4):
- hmp-1 (Alpha-catenin-like protein hmp-1;Vinculin)
- hmp-2 (Armadillo/beta-catenin-like repeat protein;Beta-catenin-like protein hmp-2)
- hmr-1 (Cadherin-related hmr-1)
- sax-7 (Fibronectin type-III domain-containing protein;Neuroglian)

Identifier: WBbt:0006865
Parent terms: is a Cell; part of gonad
Child terms with annotated genes: hermaphrodite distal tip cell (546); male distal tip cell (845)
